Phenotype: Polyhydramnios
Species: Homo sapiens
Database: Human Phenotype Ontology gene annotations
Description: The presence of excess amniotic fluid in the uterus during pregnancy.
Identifier: HP:0001561
Synonyms: High levels of amniotic fluid; Hydramnios
Parent terms: is a Abnormality of the amniotic fluid

Genes with this phenotype in their diseases (337):
- ABCC6 (ATP binding cassette subfamily C member 6): Generalized arterial calcification of infancy (ORPHA:51608, frequent)
- ABCD1: Hirschsprung disease (ORPHA:388, occasional)
- ACTA1: congenital myopathy 2a, typical, autosomal dominant (OMIM:161800); Typical nemaline myopathy (ORPHA:171436, occasional); Intermediate nemaline myopathy (ORPHA:171433, frequent); 3 more
- ACTB: ACTB-associated syndromic thrombocytopenia (OMIM:620475, 1/1)
- ACTG2: visceral myopathy 1 (OMIM:155310); Megacystis-microcolon-intestinal hypoperistalsis syndrome (ORPHA:2241, frequent)
- ADAMTS3: hennekam lymphangiectasia-lymphedema syndrome 3 (OMIM:618154, 2/2)
- ADAMTSL2: Geleophysic dysplasia (ORPHA:2623, frequent)
- ADARB1: neurodevelopmental disorder with hypotonia, microcephaly, and seizures (OMIM:618862, 1/4)
- ADAT3: Intellectual disability-strabismus syndrome (ORPHA:363528, occasional)
- ADGRG6: lethal congenital contracture syndrome 9 (OMIM:616503, 2/4)
- AKT2: hypoinsulinemic hypoglycemia and body hemihypertrophy (OMIM:240900, 1/3)
- ALDH1A2: diaphragmatic hernia 4, with cardiovascular defects (OMIM:620025, 2/3)
- ALG12: ALG12-CDG (ORPHA:79324, very rare); ALG12-congenital disorder of glycosylation (OMIM:607143)
- ALG14: myopathy, epilepsy, and progressive cerebral atrophy (OMIM:619036, 2/5)
- ALG9: Gillessen-Kaesbach-Nishimura syndrome (OMIM:263210, 1/5)
- ALPL: infantile hypophosphatasia (OMIM:241500)
- AMER1: osteopathia striata with cranial sclerosis (OMIM:300373)
- AMMECR1: midface hypoplasia, hearing impairment, elliptocytosis, and nephrocalcinosis (OMIM:300990, 2/2)
- ANO1: intestinal dysmotility syndrome (OMIM:620045, 2/2)
- AQP2: Arginine vasopressin resistance (ORPHA:223, very rare)
- ARID2: Coffin-Siris syndrome 6 (OMIM:617808, 1/1)
- ARVCF (ARVCF delta catenin family member): 22q11.2 deletion syndrome (ORPHA:567, occasional)
- ASCC1: spinal muscular atrophy with congenital bone fractures 2 (OMIM:616867, 2/2)
- ASCL1: Haddad syndrome (ORPHA:99803, occasional)
- ASXL1: Bohring-Opitz syndrome (OMIM:605039)
- ASXL3: Bainbridge-Ropers syndrome (OMIM:615485, 1/12)
- ATAD3A: pontocerebellar hypoplasia, hypotonia, and respiratory insufficiency syndrome, neonatal lethal (OMIM:618810, 12/18)
- ATP1A2: fetal akinesia, respiratory insufficiency, microcephaly, polymicrogyria, and dysmorphic facies (OMIM:619602, 3/3)
- ATP6V0A1: neurodevelopmental disorder with epilepsy and brain atrophy (OMIM:619971, 1/2)
- ATP6V1B2: DOORS syndrome (ORPHA:79500, frequent)
- ATP7A: Hirschsprung disease (ORPHA:388, occasional)
- AVPR2: Arginine vasopressin resistance (ORPHA:223, very rare)
- B3GALT6: Al-Gazali Syndrome (OMIM:609465, 1/1)
- B3GLCT: Peters plus syndrome (OMIM:261540); Peters plus syndrome (ORPHA:709, occasional)
- BCL11A: 2p15p16.1 microdeletion syndrome (ORPHA:261349, occasional)
- BICD2 (BICD cargo adaptor 2): spinal muscular atrophy, lower extremity-predominant, 2b, prenatal onset, autosomal dominant (OMIM:618291, 1/2)
- BIN1 (bridging integrator 1): Autosomal dominant centronuclear myopathy (ORPHA:169189, frequent)
- BRAF: cardiofaciocutaneous syndrome 1 (OMIM:115150)
- BSND: Bartter disease type 4A (OMIM:602522); Bartter syndrome type 4 (ORPHA:89938, frequent)
- BUB1: Mosaic variegated aneuploidy syndrome (ORPHA:1052, very frequent)
- BUB1B: Mosaic variegated aneuploidy syndrome (ORPHA:1052, very frequent)
- BUB3: Mosaic variegated aneuploidy syndrome (ORPHA:1052, very frequent)
- CALCRL: lymphatic malformation 8 (OMIM:618773, 2/2)
- CBL: CBL-related disorder (OMIM:613563, occasional)
- CCDC47: trichohepatoneurodevelopmental syndrome (OMIM:618268, 1/4)
- CD96: C syndrome (ORPHA:1308, occasional)
- CDC42BPB (CDC42 binding protein kinase beta): Chilton-Okur-Chung neurodevelopmental syndrome (OMIM:619841, 2/14)
- CDK13: congenital heart defects, dysmorphic facial features, and intellectual developmental disorder (OMIM:617360, 1/7)
- CEP57: Mosaic variegated aneuploidy syndrome (ORPHA:1052, very frequent)
- CFL2 (cofilin 2): Typical nemaline myopathy (ORPHA:171436, occasional)
- CHASERR: neurodevelopmental disorder with dysmorphic facies, absent speech and ambulation, and brain abnormalities (OMIM:621012, 1/1)
- CHD7: CHARGE syndrome (ORPHA:138, frequent); CHARGE syndrome (OMIM:214800, 1/3)
- CHD8: intellectual developmental disorder with autism and macrocephaly (OMIM:615032, 2/10)
- CHRNA1: lethal multiple pterygium syndrome (OMIM:253290)
- CHRND: lethal multiple pterygium syndrome (OMIM:253290)
- CHRNG: lethal multiple pterygium syndrome (OMIM:253290)
- CILK1 (ciliogenesis associated kinase 1): endocrine-cerebro-osteodysplasia syndrome (OMIM:612651, 1/6)
- CLCN7: hypopigmentation, organomegaly, and delayed myelination and development (OMIM:618541, 1/2)
- CLCNKA: Bartter disease type 4B (OMIM:613090); Bartter syndrome type 4 (ORPHA:89938, frequent)
- CLCNKB: Bartter disease type 4B (OMIM:613090); Bartter syndrome type 4 (ORPHA:89938, frequent)
- CLPB: 3-methylglutaconic aciduria, type VIIB (OMIM:616271, 1/5)
- CNTN1: Compton-North congenital myopathy (OMIM:612540)
- CNTNAP1: lethal congenital contracture syndrome 7 (OMIM:616286); congenital hypomyelinating neuropathy 3 (OMIM:618186, 1/3)
- COASY: pontocerebellar hypoplasia, type 12 (OMIM:618266, 1/4)
- COL11A2: Autosomal recessive otospondylomegaepiphyseal dysplasia (ORPHA:1427, occasional)
- COL1A1 (collagen type I alpha 1 chain): Arthrochalasia Ehlers-Danlos syndrome (ORPHA:1899, occasional)
- COL1A2: Arthrochalasia Ehlers-Danlos syndrome (ORPHA:1899, occasional)
- COL2A1: Platyspondylic dysplasia, Torrance type (ORPHA:85166, frequent); Torrance type platyspondylic dysplasia (OMIM:151210, 1/2); Spondylometaphyseal dysplasia, Schmidt type (ORPHA:93316, occasional); 1 more
- COMT: 22q11.2 deletion syndrome (ORPHA:567, occasional)
- CRB2: ventriculomegaly-cystic kidney disease (OMIM:219730)
- CREBBP: Rubinstein-Taybi syndrome due to CREBBP mutations (OMIM:180849); Rubinstein-Taybi syndrome due to CREBBP mutations (ORPHA:353277, occasional)
- CRELD1: Jeffries-Lakhani neurodevelopmental syndrome (OMIM:620771, 1/18)
- CRNKL1: progressive microcephaly with simplified gyral pattern and cerebellar hypoplasia (OMIM:621436, 1/1)
- CSNK2A1: Okur-Chung neurodevelopmental syndrome (OMIM:617062, 1/5)
- DHCR7: Smith-Lemli-Opitz syndrome (ORPHA:818, frequent)
- DIS3L2: Perlman syndrome (OMIM:267000, 4/8)
- DLK1: Kagami-Ogata syndrome due to maternal 14q32.2 hypermethylation (ORPHA:254534, very frequent); Kagami-Ogata syndrome due to maternal 14q32.2 microdeletion (ORPHA:254528, very frequent); Kagami-Ogata syndrome due to paternal uniparental disomy of chromosome 14 (ORPHA:96334, very frequent)
- DMPK: myotonic dystrophy type 1 (OMIM:160900); Congenital-onset Steinert myotonic dystrophy (ORPHA:589821, occasional)
- DMRT2: spondylocostal dysostosis 7 (OMIM:621523, 1/1)
- DNM2: fetal akinesia-cerebral and retinal hemorrhage syndrome (OMIM:615368, 3/3); Autosomal dominant centronuclear myopathy (ORPHA:169189, frequent)
- DOK7: Fetal akinesia deformation sequence (ORPHA:994, frequent)
- DPF2: Coffin-Siris syndrome 7 (OMIM:618027, 1/8)
- DPH5: neurodevelopmental disorder with short stature, prominent forehead, and feeding difficulties (OMIM:620070, 1/5)
- DPM2: Congenital muscular dystrophy with intellectual disability and severe epilepsy (ORPHA:329178, occasional)
- DST: lethal congenital contracture syndrome 12 (OMIM:621511, 1/3); congenital myopathy 29 (OMIM:621510, 2/12)
- DTYMK: neurodegeneration, childhood-onset, with progressive microcephaly (OMIM:619847, 1/2)
- DYNC2I1: short-rib thoracic dysplasia 8 with or without polydactyly (OMIM:615503)
- DYNC2I2: short-rib thoracic dysplasia 11 with or without polydactyly (OMIM:615633, occasional)
- DYNC2LI1: short-rib thoracic dysplasia 15 with polydactyly (OMIM:617088, 13/13)
- DYRK1A: Intellectual disability syndrome due to a DYRK1A point mutation (ORPHA:464311, very rare)
- EBP: X-linked chondrodysplasia punctata 2 (OMIM:302960)
- ECE1: Hirschsprung disease (ORPHA:388, occasional)
- EDN3: Hirschsprung disease (ORPHA:388, occasional)
- EDNRB (endothelin receptor type B): Hirschsprung disease (ORPHA:388, occasional)
- EGFR: inflammatory skin and bowel disease, neonatal, 2 (OMIM:616069, 1/1)
- ENPP1: Generalized arterial calcification of infancy (ORPHA:51608, frequent)
- EP300: Rubinstein-Taybi syndrome due to EP300 haploinsufficiency (ORPHA:353284, occasional); Rubinstein-Taybi syndrome due to CREBBP mutations (OMIM:180849)
- ERBB2 (erb-b2 receptor tyrosine kinase 2): Hirschsprung disease (ORPHA:388, occasional)
- ERBB3: Hirschsprung disease (ORPHA:388, occasional); lethal congenital contracture syndrome 2 (OMIM:607598)
- ERF: Chitayat syndrome (OMIM:617180, 3/6)
- ESCO2 (establishment of sister chromatid cohesion N-acetyltransferase 2): Roberts syndrome (ORPHA:3103, occasional); Roberts-SC phocomelia syndrome (OMIM:268300)
- EXT2: Seizures-scoliosis-macrocephaly syndrome (ORPHA:466926, occasional)
- EXTL3: Skeletal dysplasia-T-cell immunodeficiency-developmental delay syndrome (ORPHA:508533, occasional); immunoskeletal dysplasia with neurodevelopmental abnormalities (OMIM:617425, 1/1)
- FANCB: VACTERL with hydrocephalus (ORPHA:3412, very frequent)
- FANCF: Fanconi anemia complementation group F (OMIM:603467, 1/3)
- FBN1: Geleophysic dysplasia (ORPHA:2623, frequent)
- FGFR2: Apert syndrome (OMIM:101200, 1/2)
- FGFR3: Thanatophoric dysplasia type 1 (ORPHA:1860, frequent); Thanatophoric dysplasia type 2 (ORPHA:93274, frequent); achondroplasia (OMIM:100800, 1/1); 2 more
- FH: fumaric aciduria (OMIM:606812, 2/2); Fumaric aciduria (ORPHA:24, frequent)
- FIG4: Yunis-Varon syndrome (OMIM:216340); Yunis-Varon syndrome (ORPHA:3472, occasional)
- FKBP14: Ehlers-Danlos syndrome, kyphoscoliotic type, 2 (OMIM:614557, 1/1)
- FLNB: Atelosteogenesis type III (ORPHA:56305, occasional); Atelosteogenesis type I (ORPHA:1190, occasional); atelosteogenesis type I (OMIM:108720); 1 more
- FLVCR2: proliferative vasculopathy and hydranencephaly-hydrocephaly syndrome (OMIM:225790)
- FOXE1: Bamforth-Lazarus syndrome (OMIM:241850); Bamforth-Lazarus syndrome (ORPHA:1226, very frequent)
- FOXF1: alveolar capillary dysplasia with misalignment of pulmonary veins (OMIM:265380, 1/37)
- FUT8 (fucosyltransferase 8): congenital disorder of glycosylation with defective fucosylation 1 (OMIM:618005, 2/3)
- GBA1: Gaucher disease perinatal lethal (OMIM:608013)
- GBE1: glycogen storage disease due to glycogen branching enzyme deficiency (OMIM:232500, 2/2)
- GDNF: Hirschsprung disease (ORPHA:388, occasional)
- GLDN: Fetal akinesia deformation sequence (ORPHA:994, frequent); lethal congenital contracture syndrome 11 (OMIM:617194, 6/6)
- GLE1: Lethal congenital contracture syndrome type 1 (ORPHA:1486, frequent)
- GP1BB: 22q11.2 deletion syndrome (ORPHA:567, occasional)
- GPC3: Simpson-Golabi-Behmel syndrome (ORPHA:373, frequent); Simpson-Golabi-Behmel syndrome type 1 (OMIM:312870, 2/2)
- GPC4: Simpson-Golabi-Behmel syndrome (ORPHA:373, frequent)
- GRM7: neurodevelopmental disorder with seizures, hypotonia, and brain imaging abnormalities (OMIM:618922, 4/11)
- HACD1: Congenital fiber-type disproportion myopathy (ORPHA:2020, occasional)
- HBA1: Hemoglobin Bart's fetalis syndrome (ORPHA:163596, frequent)
- HBA2: Hemoglobin Bart's fetalis syndrome (ORPHA:163596, frequent)
- HERC2: Prader-Willi syndrome (OMIM:176270, 57/244)
- HIC1: Miller-Dieker syndrome (ORPHA:531, frequent)
- HIRA: 22q11.2 deletion syndrome (ORPHA:567, occasional)
- HOXD13: VACTERL/VATER association (ORPHA:887, very frequent)
- HRAS: Costello syndrome (ORPHA:3071, frequent); Costello syndrome (OMIM:218040)
- HSD17B4 (hydroxysteroid 17-beta dehydrogenase 4): d-bifunctional protein deficiency (OMIM:261515)
- HSPG2: Schwartz-Jampel syndrome (ORPHA:800, occasional)
- HYLS1: hydrolethalus syndrome 1 (OMIM:236680, 51/56); Hydrolethalus (ORPHA:2189, very frequent)
- IBA57: Multiple mitochondrial dysfunctions syndrome type 3 (ORPHA:363424, frequent); multiple mitochondrial dysfunctions syndrome 3 (OMIM:615330, 2/2)
- IFT56: biliary, renal, neurologic, and skeletal syndrome (OMIM:619534, 3/7)
- IKZF1: pancytopenia due to IKZF1 mutations (OMIM:616873, 1/1)
- INPPL1: opsismodysplasia (OMIM:258480); Schneckenbecken dysplasia (ORPHA:3144, very frequent)
- INSR: Donohue syndrome (OMIM:246200, 1/1)
- IPO8: VISS syndrome (OMIM:619472, 1/9)
- IRF6 (interferon regulatory factor 6): Isolated cleft lip (ORPHA:199302, very rare)
- ITGA6: Junctional epidermolysis bullosa with pyloric atresia (ORPHA:79403, frequent); junctional epidermolysis bullosa with pyloric atresia (OMIM:226730)
- ITGA7: Congenital fiber-type disproportion myopathy (ORPHA:2020, occasional)
- ITGB4: Junctional epidermolysis bullosa with pyloric atresia (ORPHA:79403, frequent); junctional epidermolysis bullosa with pyloric atresia (OMIM:226730); Epidermolysis bullosa simplex with pyloric atresia (ORPHA:158684, occasional)
- JKAMP: neurodevelopmental disorder with seizures and impaired intellectual and language development (OMIM:621533, 2/2)
- JMJD1C: 22q11.2 deletion syndrome (ORPHA:567, occasional)
- KAT6B: Blepharophimosis-intellectual disability syndrome, SBBYS type (ORPHA:3047, frequent); genitopatellar syndrome (OMIM:606170)
- KBTBD13: Childhood-onset nemaline myopathy (ORPHA:171439, very rare)
- KCNJ1 (potassium inwardly rectifying channel subfamily J member 1): Bartter disease type 2 (OMIM:241200)
- KCNJ6: Keppen-Lubinsky syndrome (OMIM:614098, 1/3); Keppen-Lubinsky syndrome (ORPHA:435628, frequent)
- KCNK3 (potassium two pore domain channel subfamily K member 3): developmental delay with sleep apnea (OMIM:621402, 3/9)
- KDM3B: Diets-Jongmans syndrome (OMIM:618846, 1/14)
- KDM6A: Kabuki syndrome 1 (OMIM:147920, 1/2)
- KDM6B: neurodevelopmental disorder with coarse facies and mild distal skeletal abnormalities (OMIM:618505, 1/1)
- KIAA0586: short-rib thoracic dysplasia 14 with polydactyly (OMIM:616546)
- KIDINS220: spastic paraplegia, intellectual disability, nystagmus, and obesity (OMIM:617296, 1/2); Spastic paraplegia-intellectual disability-nystagmus-obesity syndrome (ORPHA:521390, occasional)
- KIF21A: Fetal akinesia deformation sequence (ORPHA:994, frequent)
- KIF7: Hydrolethalus (ORPHA:2189, very frequent)
- KLHL40: Severe congenital nemaline myopathy (ORPHA:171430, frequent); nemaline myopathy 8 (OMIM:615348, 14/29)
- KLHL41: Typical nemaline myopathy (ORPHA:171436, occasional); Intermediate nemaline myopathy (ORPHA:171433, frequent); Severe congenital nemaline myopathy (ORPHA:171430, frequent); 2 more
- KMT2D: Kabuki syndrome 1 (OMIM:147920, 1/2); choanal atresia-athelia-hypothyroidism-delayed puberty-short stature syndrome (OMIM:620186, 1/9)
- KRAS: cardiofaciocutaneous syndrome 1 (OMIM:115150); Oculoectodermal syndrome (ORPHA:3339, frequent); Noonan syndrome 3 (OMIM:609942, 1/2)
- LBR: Greenberg dysplasia (OMIM:215140, 2/3)
- LMNA (lamin A/C): Restrictive dermopathy (ORPHA:1662, occasional)
- LMOD1: megacystis-microcolon-intestinal hypoperistalsis syndrome 3 (OMIM:619362, 1/1); Megacystis-microcolon-intestinal hypoperistalsis syndrome (ORPHA:2241, frequent)
- LMOD3 (leiomodin 3): nemaline myopathy 10 (OMIM:616165, 13/21); Typical nemaline myopathy (ORPHA:171436, occasional); Severe congenital nemaline myopathy (ORPHA:171430, frequent)
- LONP1: CODAS syndrome (OMIM:600373)
- LTBP3: geleophysic dysplasia 3 (OMIM:617809, very rare); Geleophysic dysplasia (ORPHA:2623, frequent)
- LZTR1: Noonan syndrome 2 (OMIM:605275, 6/20)
- MADD: deeah syndrome (OMIM:619004, 1/14)
- MAFB: Multicentric carpo-tarsal osteolysis with or without nephropathy (ORPHA:2774, occasional)
- MAGED2: Bartter disease type 5 (OMIM:300971)
- MAGEL2: Prader-Willi syndrome (OMIM:176270, 57/244); Fetal akinesia deformation sequence (ORPHA:994, frequent)
- MAMLD1: X-linked myotubular myopathy-abnormal genitalia syndrome (ORPHA:456328, frequent)
- MAP2K1: cardiofaciocutaneous syndrome 1 (OMIM:115150)
- MAP2K2: cardiofaciocutaneous syndrome 4 (OMIM:615280, 2/3); cardiofaciocutaneous syndrome 1 (OMIM:115150)
- MAP3K20: Congenital fiber-type disproportion myopathy (ORPHA:2020, occasional)
- MDFIC (MyoD family inhibitor domain containing): lymphatic malformation 12 (OMIM:620014, 2/5)
- MED16: Guillouet-Gordon syndrome (OMIM:621220, 5/5)
- MEG3: Kagami-Ogata syndrome due to maternal 14q32.2 hypermethylation (ORPHA:254534, very frequent); Kagami-Ogata syndrome due to maternal 14q32.2 microdeletion (ORPHA:254528, very frequent); Kagami-Ogata syndrome due to paternal uniparental disomy of chromosome 14 (ORPHA:96334, very frequent)
- MKRN3: Prader-Willi syndrome (OMIM:176270, 57/244)
- MKRN3-AS1: Prader-Willi syndrome (OMIM:176270, 57/244)
- MOGS: MOGS-CDG (ORPHA:79330, occasional)
- MSX1: Isolated cleft lip (ORPHA:199302, very rare)
- MTHFR: Isolated exencephaly (ORPHA:563612, frequent)
- MTM1: X-linked centronuclear myopathy (ORPHA:596, frequent); X-linked myotubular myopathy (OMIM:310400, 14/31); X-linked myotubular myopathy-abnormal genitalia syndrome (ORPHA:456328, frequent)
- MTMR14: Autosomal dominant centronuclear myopathy (ORPHA:169189, frequent)
- MUSK: Fetal akinesia deformation sequence (ORPHA:994, frequent); fetal akinesia deformation sequence 1 (OMIM:208150, 11/13)
- MYCN: Feingold syndrome type 1 (OMIM:164280)
- MYF6: Autosomal dominant centronuclear myopathy (ORPHA:169189, frequent)
- MYH11: Megacystis-microcolon-intestinal hypoperistalsis syndrome (ORPHA:2241, frequent)
- MYH3: Freeman-Sheldon syndrome (OMIM:193700, 5/17); Freeman-Sheldon syndrome (ORPHA:2053, occasional)
- MYL1: congenital myopathy with reduced type 2 muscle fibers (OMIM:618414, 1/2)
- MYL2: Congenital fiber-type disproportion myopathy (ORPHA:2020, occasional)
- MYLK: Megacystis-microcolon-intestinal hypoperistalsis syndrome (ORPHA:2241, frequent)
- MYOD1: Fetal akinesia deformation sequence (ORPHA:994, frequent); myopathy, congenital, with diaphragmatic defects, respiratory insufficiency, and dysmorphic facies (OMIM:618975, 1/1)
- MYPN: Childhood-onset nemaline myopathy (ORPHA:171439, very rare)
- NALCN: Freeman-Sheldon syndrome (ORPHA:2053, occasional)
- NEB: nemaline myopathy 2 (OMIM:256030); arthrogryposis multiplex congenita-6 (OMIM:619334, 3/4); Typical nemaline myopathy (ORPHA:171436, occasional); 3 more
- NECTIN1: Isolated cleft lip (ORPHA:199302, very rare)
- NEXN: autosomal recessive dilated cardiomyopathy 2M (OMIM:621261, 1/1)
- NOTCH3: autosomal recessive cerebral arteriopathy with subcortical infarcts and leukoencephalopathy 1 (OMIM:621295, 1/1)
- NPAP1 (nuclear pore associated protein 1): Prader-Willi syndrome (OMIM:176270, 57/244)
- NPC2: Niemann-Pick disease, type C2 (OMIM:607625, 1/8)
- NPHP3: NPHP3-related Meckel-like syndrome (ORPHA:3032, frequent)
- NRAS: Noonan syndrome 6 (OMIM:613224, 4/10)
- NRCAM: neurodevelopmental disorder with neuromuscular and skeletal abnormalities (OMIM:619833, 2/10)
- NRTN: Hirschsprung disease (ORPHA:388, occasional)
- NUP88: Fetal akinesia deformation sequence (ORPHA:994, frequent); fetal akinesia deformation sequence 4 (OMIM:618393, 2/5)
- ODC1: neurodevelopmental disorder with alopecia and brain abnormalities (OMIM:619075, 4/5); Global developmental delay-alopecia-macrocephaly-facial dysmorphism-structural brain anomalies syndrome (ORPHA:544488, frequent)
- OFD1: Joubert syndrome 10 (OMIM:300804, 1/9)
- OTUD5: multiple congenital anomalies-neurodevelopmental syndrome, X-linked (OMIM:301056, 5/9)
- OTX2: Agnathia-holoprosencephaly-situs inversus syndrome (ORPHA:990, very frequent)
- PAFAH1B1: Miller-Dieker syndrome (ORPHA:531, frequent); Lissencephaly due to LIS1 mutation (ORPHA:95232, occasional)
- PAICS: PHOSPHORIBOSYLAMINOIMIDAZOLE CARBOXYLASE DEFICIENCY (OMIM:619859, 2/2)
- PCGF2: turnpenny-fry syndrome (OMIM:618371, 5/13)
- PHACTR1: developmental and epileptic encephalopathy, 70 (OMIM:618298, 1/2)
- PHGDH: Neu-Laxova syndrome 1 (OMIM:256520, 1/3)
- PHOX2B: Haddad syndrome (ORPHA:99803, occasional)
- PI4KA: Combined immunodeficiency-multiple intestinal atresia (ORPHA:436252, frequent)
- PIEZO1: lymphatic malformation 6 (OMIM:616843)
- PIGA: multiple congenital anomalies-hypotonia-seizures syndrome 2 (OMIM:300868, 4/5)
- PIGN: multiple congenital anomalies-hypotonia-seizures syndrome 1 (OMIM:614080); Fryns syndrome (ORPHA:2059, frequent)
- PIGQ: developmental and epileptic encephalopathy, 77 (OMIM:618548, 1/1)
- PIGY: hyperphosphatasia with impaired intellectual development syndrome 6 (OMIM:616809, 1/2)
- PLAA: neurodevelopmental disorder with progressive microcephaly, spasticity, and brain anomalies (OMIM:617527, 1/1)
- PLEC: junctional epidermolysis bullosa with pyloric atresia (OMIM:226730); Epidermolysis bullosa simplex with pyloric atresia (ORPHA:158684, occasional); epidermolysis bullosa simplex 5C, with pyloric atresia (OMIM:612138, 5/6)
- PLVAP: diarrhea 10, protein-losing enteropathy type (OMIM:618183)
- PPP1CB (protein phosphatase 1 catalytic subunit beta): Noonan syndrome-like disorder with loose anagen hair 2 (OMIM:617506, 1/1)
- PPP1R13L: arrhythmogenic cardiomyopathy with variable ectodermal abnormalities (OMIM:620519, 1/8)
- PRDM13: cerebellar dysfunction, impaired intellectual development, and hypogonadotropic hypogonadism (OMIM:619761, 1/3)
- PRMT7: short stature-brachydactyly-obesity-global developmental delay syndrome (OMIM:617157, 1/1)
- PRRX1: agnathia-otocephaly complex (OMIM:202650, 2/2); Agnathia-holoprosencephaly-situs inversus syndrome (ORPHA:990, very frequent)
- PSAT1: Neu-Laxova syndrome 2 (OMIM:616038, 3/8)
- PTH1R: chondrodysplasia Blomstrand type (OMIM:215045); Blomstrand lethal chondrodysplasia (ORPHA:50945, very frequent)
- PWAR1: Prader-Willi syndrome (OMIM:176270, 57/244)
- PWRN1: Prader-Willi syndrome (OMIM:176270, 57/244)
- RAB34: orofaciodigital syndrome 20 (OMIM:620718, 1/4)
- RAF1: Noonan syndrome 5 (OMIM:611553, 6/19)
- RAPSN: Fetal akinesia deformation sequence (ORPHA:994, frequent)
- REL (REL proto-oncogene, NF-kB subunit): 2p15p16.1 microdeletion syndrome (ORPHA:261349, occasional)
- RERE: neurodevelopmental disorder with or without anomalies of the brain, eye, or heart (OMIM:616975, 1/1)
- RET: Hirschsprung disease (ORPHA:388, occasional); Haddad syndrome (ORPHA:99803, occasional)
- RHD: Rh isoimmunization (OMIM:619462)
- RIT1: Noonan syndrome 8 (OMIM:615355, 2/5)
- RMND1: combined oxidative phosphorylation defect type 11 (OMIM:614922, 2/5)
- RPL10: X-linked intellectual disability-cerebellar hypoplasia-spondylo-epiphyseal dysplasia syndrome (ORPHA:459070, occasional); intellectual developmental disorder, X-linked, syndromic 35 (OMIM:300998, 3/4)
- RPL11: Diamond-Blackfan anemia 7 (OMIM:612562)
- RRAS2: noonan syndrome 12 (OMIM:618624, 3/6)
- RREB1: 22q11.2 deletion syndrome (ORPHA:567, occasional)
- RSPO2: Tetraamelia-multiple malformations syndrome (ORPHA:3301, very frequent)
- RTL1 (retrotransposon Gag like 1): Kagami-Ogata syndrome due to maternal 14q32.2 hypermethylation (ORPHA:254534, very frequent); Kagami-Ogata syndrome due to maternal 14q32.2 microdeletion (ORPHA:254528, very frequent); Kagami-Ogata syndrome due to paternal uniparental disomy of chromosome 14 (ORPHA:96334, very frequent)
- RYR1: congenital multicore myopathy with external ophthalmoplegia (OMIM:255320); Autosomal dominant centronuclear myopathy (ORPHA:169189, frequent); Congenital multicore myopathy with external ophthalmoplegia (ORPHA:98905, occasional)
- SCN4A: paramyotonia congenita of Von Eulenburg (OMIM:168300, 1/1); congenital myopathy 22A, classic (OMIM:620351, 3/5); congenital myopathy 22B (OMIM:620369, 7/10)
- SCN8A: cognitive impairment with or without cerebellar ataxia (OMIM:614306, 1/2)
- SCYL2: arthrogryposis multiplex congenita 4, neurogenic, with agenesis of the corpus callosum (OMIM:618766, 6/6)
- SEC24C: 22q11.2 deletion syndrome (ORPHA:567, occasional)
- SELENON: Congenital fiber-type disproportion myopathy (ORPHA:2020, occasional)
- SEMA3C: Hirschsprung disease (ORPHA:388, occasional)
- SEMA3D: Hirschsprung disease (ORPHA:388, occasional)
- SEMA3E: CHARGE syndrome (ORPHA:138, frequent)
- SGSM3: autosomal recessive intellectual developmental disorder 84 (OMIM:620401, 1/13)
- SHOC2: Noonan syndrome-like disorder with loose anagen hair 1 (OMIM:607721, 1/7)
- SIN3A: chromosome 15q24 deletion syndrome (OMIM:613406)
- SKIC3: trichohepatoenteric syndrome 1 (OMIM:222470)
- SLC12A1: Bartter disease type 1 (OMIM:601678, 5/5)
- SLC16A2: Allan-Herndon-Dudley syndrome (ORPHA:59, very rare)
- SLC18A3: Fetal akinesia deformation sequence (ORPHA:994, frequent)
- SLC25A12: developmental and epileptic encephalopathy, 39 (OMIM:612949, 1/2)
- SLC25A26: combined oxidative phosphorylation deficiency 28 (OMIM:616794)
- SLC25A46: pontocerebellar hypoplasia, type 1E (OMIM:619303, 3/4)
- SLC26A2: Atelosteogenesis type II (ORPHA:56304, occasional); achondrogenesis type IB (OMIM:600972); Achondrogenesis type 1B (ORPHA:93298, frequent)
- SLC26A3 (solute carrier family 26 member 3): congenital secretory chloride diarrhea 1 (OMIM:214700)
- SLC27A4: ichthyosis prematurity syndrome (OMIM:608649, 9/9)
- SLC2A1: Stomatin-Deficient Cryohydrocytosis with Mental Retardation, Seizures, Cataracts, and Massive Hepatosplenomegaly (OMIM:608885, 1/1)
- SLC35D1: schneckenbecken dysplasia (OMIM:269250); Schneckenbecken dysplasia (ORPHA:3144, very frequent)
- SLC9A3: congenital secretory sodium diarrhea 8 (OMIM:616868, 7/7)
- SMG9: heart and brain malformation syndrome (OMIM:616920)
- SMO: Hirschsprung disease (ORPHA:388, occasional)
- SNHG14: Prader-Willi syndrome (OMIM:176270, 57/244)
- SNORD115-1: Prader-Willi syndrome (OMIM:176270, 57/244)
- SNORD116-1: Prader-Willi syndrome (OMIM:176270, 57/244)
- SNRPB: cerebrocostomandibular syndrome (OMIM:117650)
- SOD1: spastic tetraplegia and axial hypotonia, progressive (OMIM:618598, 1/1)
- SOS1: Noonan syndrome 4 (OMIM:610733, 1/1)
- SOX17: vesicoureteral reflux 3 (OMIM:613674, 1/4)
- SOX9: campomelic dysplasia (OMIM:114290); Isolated Pierre Robin sequence (ORPHA:718, frequent)
- SPINT2: congenital secretory sodium diarrhea 3 (OMIM:270420, 5/15)
- SPOP: Nabais Sa-de Vries Syndrome, Type 2 (OMIM:618829, 1/5)
- SPRED2 (sprouty related EVH1 domain containing 2): Noonan syndrome 14 (OMIM:619745, 2/4)
- SREBF1: Hirschsprung disease (ORPHA:388, occasional)
- STRADA: Polyhydramnios-megalencephaly-symptomatic epilepsy syndrome (ORPHA:500533, very frequent); polyhydramnios, megalencephaly, and symptomatic epilepsy (OMIM:611087, 16/16)
- SYNE1: Autosomal recessive myogenic arthrogryposis multiplex congenita (ORPHA:319332)
- SZT2: developmental and epileptic encephalopathy, 18 (OMIM:615476, 1/3)
- TAF11: Isolated cleft lip (ORPHA:199302, very rare)
- TAPT1: complex lethal osteochondrodysplasia (OMIM:616897)
- TBC1D24: DOORS syndrome (ORPHA:79500, frequent)
- TBC1D32: Alsahan-Harris syndrome (OMIM:621307, 1/1)
- TBCD: Early-onset progressive diffuse brain atrophy-microcephaly-muscle weakness-optic atrophy syndrome (ORPHA:496641, occasional)
- TBCK: hypotonia, infantile, with psychomotor retardation and characteristic facies 3 (OMIM:616900, 1/6)
- TBX1: 22q11.2 deletion syndrome (ORPHA:567, occasional)
- TBX4: Tetraamelia-multiple malformations syndrome (ORPHA:3301, very frequent)
- TFAM: mitochondrial DNA depletion syndrome 15 (hepatocerebral type) (OMIM:617156, 1/2)
- THOC2: arthrogryposis multiplex congenita-7, X-linked (OMIM:301127, 1/1)
- TM2D3: neurocardiorenal malformation syndrome (OMIM:621379, 1/1)
- TMCO1: craniofacial dysmorphism, skeletal anomalies, and impaired intellectual development 1 (OMIM:213980, 4/11); Cerebrofaciothoracic dysplasia (ORPHA:1394, frequent)
- TNNC2 (troponin C2, fast skeletal type): congenital myopathy 15 (OMIM:620161, 2/4)
- TOR1A: arthrogryposis multiplex congenita 5 (OMIM:618947, 1/1)
- TP63: Isolated cleft lip (ORPHA:199302, very rare)
- TPM2: Typical nemaline myopathy (ORPHA:171436, occasional); Congenital fiber-type disproportion myopathy (ORPHA:2020, occasional); Childhood-onset nemaline myopathy (ORPHA:171439, very rare)
- TPM3: Intermediate nemaline myopathy (ORPHA:171433, frequent); Congenital fiber-type disproportion myopathy (ORPHA:2020, occasional); Childhood-onset nemaline myopathy (ORPHA:171439, very rare)
- TRAIP: Seckel syndrome 9 (OMIM:616777)
- TRAPPC12: Early-onset progressive encephalopathy-hearing loss-pons hypoplasia-brain atrophy syndrome (ORPHA:500144, occasional)
- TRIP11: Achondrogenesis type 1A (ORPHA:93299, frequent); achondrogenesis type IA (OMIM:200600)
- TRIP13: Mosaic variegated aneuploidy syndrome (ORPHA:1052, very frequent)
- TRPV6: hyperparathyroidism, transient neonatal (OMIM:618188, 3/6)
- TSEN54: pontocerebellar hypoplasia type 4 (OMIM:225753, 3/4); Pontocerebellar hypoplasia type 4 (ORPHA:166063, frequent)
- TTC7A: Combined immunodeficiency-multiple intestinal atresia (ORPHA:436252, frequent); gastrointestinal defects and immunodeficiency syndrome 1 (OMIM:243150, 1/3)
- TUBA1A: Fetal akinesia deformation sequence (ORPHA:994, frequent)
- TWIST1: Sweeney-Cox syndrome (OMIM:617746, 1/2)
- UFD1: 22q11.2 deletion syndrome (ORPHA:567, occasional)
- VAC14 (VAC14 component of PIKFYVE complex): Yunis-Varon syndrome (ORPHA:3472, occasional)
- VANGL2: Isolated exencephaly (ORPHA:563612, frequent)
- WBP4: NEURODEVELOPMENTAL DISORDER WITH HYPOTONIA, FEEDING DIFFICULTIES, FACIAL DYSMORPHISM, AND BRAIN ABNORMALITIES (OMIM:620852, 1/9)
- WDR35: cranioectodermal dysplasia 2 (OMIM:613610)
- WDR81: hydrocephalus, congenital, 3, with brain anomalies (OMIM:617967, 1/5)
- WNT3: Tetraamelia-multiple malformations syndrome (ORPHA:3301, very frequent)
- XPO1: 2p15p16.1 microdeletion syndrome (ORPHA:261349, occasional)
- YWHAE: Miller-Dieker syndrome (ORPHA:531, frequent)
- ZBTB42: lethal congenital contracture syndrome 6 (OMIM:616248, 3/3)
- ZC4H2: Wieacker-Wolff syndrome, female-restricted (OMIM:301041)
- ZFX: intellectual developmental disorder, X-linked, syndromic 37 (OMIM:301118, 2/18)
- ZIC3: VACTERL association, X-linked, with or without hydrocephalus (OMIM:314390, 1/1); heterotaxy, visceral, 1, X-linked (OMIM:306955, 1/2)
- ZMPSTE24: Restrictive dermopathy (ORPHA:1662, occasional); restrictive dermopathy 1 (OMIM:275210)
- ZNF699: DEGCAGS syndrome (OMIM:619488, 1/13)

Genes in whose patients this phenotype was looked for and not seen (4):
- ADCY6 (adenylate cyclase 6): lethal congenital contracture syndrome 8 (OMIM:616287, 0/2)
- HACD1 : congenital myopathy 11 (OMIM:619967, 0/8)
- TSEN2 (tRNA splicing endonuclease subunit 2): pontocerebellar hypoplasia type 2B (OMIM:612389, 0/1)
- TSEN54 : pontocerebellar hypoplasia type 2A (OMIM:277470, 0/34)
